Gene set: PMC5833552 F1
Species: Homo sapiens
Database: Enrichr library PFOCR Pathways 2023
Study: PMC5833552
Set type: genes read from a pathway figure of a published paper
Resource: https://pfocr.wikipathways.org/

Genes (10):
BCR CD28 CD40 CD80 CD86 IL1B IL21 TLR2 TLR4 TLR9
